Organism: Homo sapiens
Source: Harmonizome dataset GO Cellular Component Annotations 2015
Set type: cellular component

Genes (123):
- ABCA7 (ATP binding cassette subfamily A member 7)
- ADAM17 (ADAM metallopeptidase domain 17)
- ADGRE2 (adhesion G protein-coupled receptor E2)
- ADORA1 (adenosine A1 receptor)
- AIF1 (allograft inflammatory factor 1)
- AIF1L (allograft inflammatory factor 1 like)
- AKT2 (AKT serine/threonine kinase 2)
- AMPH (amphiphysin)
- ANK1 (ankyrin 1)
- ANTXR1 (ANTXR cell adhesion molecule 1)
- APC (APC regulator of Wnt signaling pathway)
- APC2 (APC regulator of Wnt signaling pathway 2)
- ARF4 (ARF GTPase 4)
- ARHGAP44 (Rho GTPase activating protein 44)
- ARHGEF2 (Rho/Rac guanine nucleotide exchange factor 2)
- ATF4 (activating transcription factor 4)
- BMX (BMX non-receptor tyrosine kinase)
- C2CD5 (C2 calcium dependent domain containing 5)
- CDC37 (cell division cycle 37, HSP90 cochaperone)
- CDC42 (cell division cycle 42)
- CDKL5 (cyclin dependent kinase like 5)
- CFL1 (cofilin 1)
- CIB1 (calcium and integrin binding 1)
- CLASP2 (cytoplasmic linker associated protein 2)
- CNTNAP2 (contactin associated protein 2)
- CSPG4 (chondroitin sulfate proteoglycan 4)
- DDN (dendrin)
- DIAPH1 (diaphanous related formin 1)
- DLC1 (DLC1 Rho GTPase activating protein)
- DPP4 (dipeptidyl peptidase 4)
- EEF1A1 (eukaryotic translation elongation factor 1 alpha 1)
- EPB41L3 (erythrocyte membrane protein band 4.1 like 3)
- EPB41L5 (erythrocyte membrane protein band 4.1 like 5)
- EPHA2 (EPH receptor A2)
- EPS8 (EGFR pathway substrate 8, signaling adaptor)
- EPS8L1 (EPS8 signaling adaptor L1)
- EPS8L2 (EPS8 signaling adaptor L2)
- EZR (ezrin)
- FAP (fibroblast activation protein alpha)
- FERMT1 (FERM domain containing kindlin 1)
- FERMT2 (FERM domain containing kindlin 2)
- FGD2 (FYVE, RhoGEF and PH domain containing 2)
- FGD5 (FYVE, RhoGEF and PH domain containing 5)
- FGR (FGR proto-oncogene, Src family tyrosine kinase)
- GABARAPL1 (GABA type A receptor associated protein like 1)
- GABRG2 (gamma-aminobutyric acid type A receptor subunit gamma2)
- GPER1 (G protein-coupled estrogen receptor 1)
- GRIA1 (glutamate ionotropic receptor AMPA type subunit 1)
- GRIN1 (glutamate ionotropic receptor NMDA type subunit 1)
- IFIT5 (interferon induced protein with tetratricopeptide repeats 5)
- INPP5K (inositol polyphosphate-5-phosphatase K)
- ITGA5 (integrin subunit alpha 5)
- ITGA8 (integrin subunit alpha 8)
- ITGAV (integrin subunit alpha V)
- ITGB1 (integrin subunit beta 1)
- ITGB3 (integrin subunit beta 3)
- KANK1 (KN motif and ankyrin repeat domains 1)
- KCNA2 (potassium voltage-gated channel subfamily A member 2)
- KCNB1 (potassium voltage-gated channel subfamily B member 1)
- KCNC1 (potassium voltage-gated channel subfamily C member 1)
- KCNC3 (potassium voltage-gated channel subfamily C member 3)
- KCNJ11 (potassium inwardly rectifying channel subfamily J member 11)
- LAMP5 (lysosome associated membrane protein 5)
- LCP1 (lymphocyte cytosolic protein 1)
- MACF1 (microtubule actin crosslinking factor 1)
- MAPK8IP3 (mitogen-activated protein kinase 8 interacting protein 3)
- MYO1D (myosin ID)
- MYO1G (myosin IG)
- MYO6 (myosin VI)
- NCKAP1 (NCK associated protein 1)
- NF2 (NF2, moesin-ezrin-radixin like (MERLIN) tumor suppressor)
- NME1 (NME/NM23 nucleoside diphosphate kinase 1)
- OPRD1 (opioid receptor delta 1)
- OPRM1 (opioid receptor mu 1)
- PACSIN1 (protein kinase C and casein kinase substrate in neurons 1)
- PACSIN2 (protein kinase C and casein kinase substrate in neurons 2)
- PAK1 (p21 (RAC1) activated kinase 1)
- PALM (paralemmin)
- PDE4A (phosphodiesterase 4A)
- PDE9A (phosphodiesterase 9A)
- PDPN (podoplanin)
- PDXP (pyridoxal phosphatase)
- PIP5K1A (phosphatidylinositol-4-phosphate 5-kinase type 1 alpha)
- PIP5K1C (phosphatidylinositol-4-phosphate 5-kinase type 1 gamma)
- PLA2G4F (phospholipase A2 group IVF)
- PLEK (pleckstrin)
- PLEK2 (pleckstrin 2)
- PLEKHA1 (pleckstrin homology domain containing A1)
- PPP1R9B (protein phosphatase 1 regulatory subunit 9B)
- PTPRJ (protein tyrosine phosphatase receptor type J)
- PTPRK (protein tyrosine phosphatase receptor type K)
- RAB34 (RAB34, member RAS oncogene family)
- RAC1 (Rac family small GTPase 1)
- RASGRP2 (RAS guanyl releasing protein 2)
- RIGI (RNA sensor RIG-I)
- ROBO1 (roundabout guidance receptor 1)
- ROBO2 (roundabout guidance receptor 2)
- RPS3 (ribosomal protein S3)
- SCIMP (SLP adaptor and CSK interacting membrane protein)
- SGCE (sarcoglycan epsilon)
- SH3YL1 (SH3 and SYLF domain containing 1)
- SHISA9 (shisa family member 9)
- SLC1A2 (solute carrier family 1 member 2)
- SLC39A6 (solute carrier family 39 member 6)
- SNTG1 (syntrophin gamma 1)
- SPATA13 (spermatogenesis associated 13)
- SPRY2 (sprouty RTK signaling antagonist 2)
- SPRY4 (sprouty RTK signaling antagonist 4)
- SPTBN1 (spectrin beta, non-erythrocytic 1)
- SRC (SRC proto-oncogene, non-receptor tyrosine kinase)
- SYNE2 (spectrin repeat containing nuclear envelope protein 2)
- TACR3 (tachykinin receptor 3)
- TESC (tescalcin)
- THEM4 (thioesterase superfamily member 4)
- TIRAP (TIR domain containing adaptor protein)
- TLN1 (talin 1)
- TPM1 (tropomyosin 1)
- TRPV1 (transient receptor potential cation channel subfamily V member 1)
- TRPV4 (transient receptor potential cation channel subfamily V member 4)
- TWF1 (twinfilin actin binding protein 1)
- VASP (vasodilator stimulated phosphoprotein)
- WLS (Wnt ligand secretion mediator)
- WWC1 (WW and C2 domain containing 1)

Set: leading edge membrane
The portion of the plasma membrane surrounding the leading edge of a motile cell. (Gene Ontology, GO_0031256)
Link: http://amigo.geneontology.org/amigo/term/GO:0031256
